Organism: Homo sapiens
Source: ChEA3 tissue library, skin
Content: genes co-expressed with the factor in samples of this tissue

Co-expressed genes (300):
MAVS, MTCL2, KLC1, ZZEF1, KMT2D, RPTOR, SRCAP, JRK, NPLOC4, MGRN1, MAP3K12, TRRAP, HTT, TMEM63A, TRIO, PI4KA, ST3GAL2, MLLT6, ARHGAP17, HERC2, TRIM56, ASXL1, HECTD4, SLC27A1, NUMA1,
MADD, AKT2, EHMT1, NBPF1, PHLDB1, SLC35E2B, MYO9B, ADD1, CC2D1B, DNM2, TUBGCP6, SAMD4B, IQSEC1, BBS5, ZBTB12BP, SIK2, FLCN, BRF1, WASH5P, MEF2D, FMNL3, RAPGEF1, ACIN1, MAU2, NUTM2B,
PKD1, UBR4, STK10, GAK, PEAK1, FARP1, RAI1, ANKRD52, MICAL3, MED15, CSNK1D, SYNE3, NCOR2, TBC1D2B, TEP1, TRAPPC9, BAHCC1, AKAP13, PRRC2B, WTIP, GGA1, TAOK2, PLCG1, GIT2, TYRO3P,
SSH1, SUPT6H, NUTM2D, JADE2, SRRM2, ZHX3, PKD1P1, PLEKHO1, PKD1P6, KMT2A, SFSWAP, PEX26, CBX7, CIC, SPTAN1, ZNF746, DIP2A, ATP8B2, WIPF1, NUTM2A, SLFNL1, SYNRG, RP11-188C12.2, AP2A2, FOXK1,
LRCH3, RERE, PCSK7, ANKLE2, MCM3AP, SYMPK, SH2B1, BRD2, CLCN6, KDM4B, RBM5, CLEC16A, TNRC18, DOT1L, ARHGAP35, ZFYVE26, KANSL3, PDPR, MAN2C1, HERC1, ABR, PLEKHM1P1, ARID1A, YBX1P4, SNX29,
SAFB2, RASA3, RBM33, RNF213, RP11-17E4.1, ADGRE5, TNS1, NPIPB5, HUWE1, ZEB2, STAG3, SKI, CRTC1, RP11-239C9.1, ZNF592, MRTFA, SUGP2, WDR81, STARD9, SUN2, ARHGEF11, RP11-823P9.3, PCNX1, RP11-848G14.5, ABCA2,
TCF7, DMWD, AP1M1, CERK, DBNL, MPRIP, AHRR, SAMD11P1, GPR17, BAZ2A, PTPRS, NPIPB4, KMT2B, SON, IKBKB, CTD-2522E6.4, KRT18P57, CTD-2228K2.1, SMARCC2, CLK3, WDTC1, EGLN2, TRAPPC10, MSI2, AMBRA1,
MAML1, ZSWIM8, CHFR, RASEF, SMG1P3, SLC22A20P, EVC, TBX2, PPP1R26P1, LENG8, DYNC1H1, KATNIP, FAM168A, POLR2J3, AVL9, ZMIZ1, DGKD, NPIPA1, SRGAP2, ZKSCAN8, RP11-124L9.2, LZTS2, SLC9A8, UAP1L1, H6PD,
SEPTIN9, KANK2, VAC14, MED13L, YRDCP2, CABIN1, POM121C, DENND3, MAP3K3, RIN3, MLXIP, PGS1, MARCKSL1P1, DAAM2, ANKRD11, AKT3, CRTC3, METTL21A, PPM1F, TYK2, CROCCP2, TTLL3, HCFC1, DCLK2, NLRC5,
NCOR1, PLXND1, STAG3L5P, USP20, TCF25, GDF11, C15orf40, TRIM44, RAB11FIP3, PRPF8, TECPR1, PACS1, NUTM2G, SMG1P7, CHD2, TBC1D9B, SARM1, PHF12, DIDO1, ADCY7, PPP1R9B, RP11-192H23.4, RP11-974F13.5, LTBP3, RP11-193I22.2,
MAPK8IP3, AKNA, FAM229A, POLR2A, INPPL1, PCNX3, SLC26A1, IFFO1, SPDYE16, TLN1, MGAT1, RP11-958N24.1, SNRNP200, NUP214, SAPCD2P3, WASH2P, SETD5, NPHP4, CHST12, ADCY6, DDX17, EPN1, CCNL2, ZNF276, SMG1P1,
PKN1, NFIC, HMGXB3, MAP4, SSH2, CACNA1C, SMG1, GAB2, RP11-346C16.2, NISCH, PRELID1P3, CRIPTOP6, NCKAP5L, TIGD1, DENND4B, CCDC57, ABT1P1, LRP1, FAM186B, DVL3, RBM14, TRAF3, PLA2G6, PPP1R1AP1, ZNF316

Transcription factor: MECP2 (methyl-CpG binding protein 2)
